Relations of Homo sapiens FAM83F in curated interaction databases, through Pathway Commons

FAM83F interacts with CCT2 (BioGRID) [PMID 33961781]; CCT3 (BioGRID) [PMID 33961781]; CCT6A (BioGRID) [PMID 33961781]; CCT6B (BioGRID) [PMID 33961781]; CPS1 (BioGRID) [PMID 33961781]; CSNK1A1 (IntAct/BioGRID) [PMID 29789297, 33361334]; CSNK1A1L (IntAct) [PMID 29789297]; ELAVL1 (BioGRID) [PMID 19322201]; FAM83B (BioGRID) [PMID 33961781]; FAM83H (BioGRID) [PMID 33961781]; HRAS (BioGRID) [PMID 30639242]; HSPA1A (BioGRID) [PMID 33961781]; HSPA1B (BioGRID) [PMID 33961781]; HSPA2 (BioGRID) [PMID 33961781]; HSPA6 (BioGRID) [PMID 33961781]; HSPA7 (BioGRID) [PMID 33961781]; HSPA8 (BioGRID) [PMID 33961781]; KIF23 (BioGRID) [PMID 31586073]; KRAS (BioGRID) [PMID 30639242]; MME (IntAct/BioGRID) [PMID 17342744]; PEX6 (BioGRID) [PMID 33961781]; POTEC (BioGRID) [PMID 33961781]; PPOX (BioGRID) [PMID 33961781]; PPP5C (BioGRID) [PMID 33961781]; RBFOX3 (BioGRID) [PMID 33961781].
FAM83F interacts with SPIDR (BioGRID) [PMID 33961781]; TCP1 (BioGRID) [PMID 33961781]; TOP3B (BioGRID) [PMID 35748872]; TUBA1A (BioGRID) [PMID 33961781]; TUBA1C (BioGRID) [PMID 33961781]; TUBB (BioGRID) [PMID 33961781]; TUBB8 (BioGRID) [PMID 33961781]; USP19 (BioGRID) [PMID 33961781]; USP34 (BioGRID) [PMID 33961781]; ZNG1A (BioGRID) [PMID 33961781]; ZNG1C (BioGRID) [PMID 33961781].